Set: PMC7162552-pcbi.1007800.s009.txt--TFEA TFE3
Species: Homo sapiens
Database: Enrichr library Rummagene transcription factors
Study: PMC7162552
Set type: gene sets mined from supplementary tables of open-access papers
Resource: https://rummagene.com/

Genes (92):
- ZKSCAN1 (zinc finger with KRAB and SCAN domains 1)
- NANOG (Nanog homeobox)
- GATA1 (GATA binding protein 1)
- RELA (RELA proto-oncogene, NF-kB subunit)
- TAL1 (TAL bHLH transcription factor 1, erythroid differentiation factor)
- ZNF384 (zinc finger protein 384)
- E2F1 (E2F transcription factor 1)
- SMAD4 (SMAD family member 4)
- MTF2 (metal response element binding transcription factor 2)
- ERG (ETS transcription factor ERG)
- GATA4 (GATA binding protein 4)
- UBTF (upstream binding transcription factor)
- FLI1 (Fli-1 proto-oncogene, ETS transcription factor)
- EP300 (EP300 lysine acetyltransferase)
- IRF1 (interferon regulatory factor 1)
- CHD1 (chromodomain helicase DNA binding protein 1)
- RUNX1 (RUNX family transcription factor 1)
- ZC3H11B (zinc finger CCCH-type containing 11B)
- YY1 (YY1 transcription factor)
- MAFK (MAF bZIP transcription factor K)
- IRF4 (interferon regulatory factor 4)
- MAX (MYC associated transcriptional regulator X)
- TBP (TATA-box binding protein)
- STAT1 (signal transducer and activator of transcription 1)
- RCOR1 (REST corepressor 1)
- AR (androgen receptor)
- TFE3 (transcription factor binding to IGHM enhancer 3)
- MYB (MYB proto-oncogene, transcription factor)
- TP63 (tumor protein p63)
- STAT6 (signal transducer and activator of transcription 6)
- MAZ (MYC associated zinc finger protein)
- TP53 (tumor protein p53)
- IKZF1 (IKAROS family zinc finger 1)
- GFI1 (growth factor independent 1 transcriptional repressor)
- PPARA (peroxisome proliferator activated receptor alpha)
- E2F4 (E2F transcription factor 4)
- USF2 (upstream transcription factor 2, c-fos interacting)
- PPARG (peroxisome proliferator activated receptor gamma)
- JARID2 (jumonji and AT-rich interaction domain containing 2)
- NRF1 (nuclear respiratory factor 1)
- CEBPB (CCAAT enhancer binding protein beta)
- SPI1 (Spi-1 proto-oncogene)
- STAT2 (signal transducer and activator of transcription 2)
- EZH2 (enhancer of zeste 2 polycomb repressive complex 2 subunit)
- GATA2 (GATA binding protein 2)
- LYL1 (LYL1 basic helix-loop-helix family member)
- MEIS1 (Meis homeobox 1)
- POLR2A (RNA polymerase II subunit A)
- KLF3 (KLF transcription factor 3)
- CEBPA (CCAAT enhancer binding protein alpha)
- BCL11B (BCL11 transcription factor B)
- CHD2 (chromodomain helicase DNA binding protein 2)
- ATF4 (activating transcription factor 4)
- KAT2A (lysine acetyltransferase 2A)
- PAX5 (paired box 5)
- SIN3A (SIN3 transcription regulator family member A)
- FOXL2 (forkhead box L2)
- GATA3 (GATA binding protein 3)
- POU5F1 (POU class 5 homeobox 1)
- RAD21 (RAD21 cohesin complex component)
- NANOGP8 (Nanog homeobox retrogene P8)
- GFI1B (growth factor independent 1B transcriptional repressor)
- MEF2C (myocyte enhancer factor 2C)
- TCF12 (transcription factor 12)
- MXI1 (MAX interactor 1, dimerization protein)
- GATA6 (GATA binding protein 6)
- HCFC1 (host cell factor C1)
- JUND (JunD proto-oncogene, AP-1 transcription factor subunit)
- MEF2A (myocyte enhancer factor 2A)
- SMAD3 (SMAD family member 3)
- CEBPG (CCAAT enhancer binding protein gamma)
- TBX21 (T-box transcription factor 21)
- HIF1A (hypoxia inducible factor 1 subunit alpha)
- CTCF (CCCTC-binding factor)
- POU5F1B (POU class 5 homeobox 1B)
- ZC3H11A (zinc finger CCCH-type containing 11A)
- TRIM33 (tripartite motif containing 33)
- GABPA (GA binding protein transcription factor subunit alpha)
- SMC3 (structural maintenance of chromosomes 3)
- NANOGP1 (Nanog homeobox pseudogene 1)
- USF1 (upstream transcription factor 1)
- BHLHE40 (basic helix-loop-helix family member e40)
- TCF3 (transcription factor 3)
- LMO2 (LIM domain only 2)
- ETS1 (ETS proto-oncogene 1, transcription factor)
- JUNB (JunB proto-oncogene, AP-1 transcription factor subunit)
- ELF1 (E74 like ETS transcription factor 1)
- JUN (Jun proto-oncogene, AP-1 transcription factor subunit)
- ZMIZ1 (zinc finger MIZ-type containing 1)
- NELFE (negative elongation factor complex member E)
- IRF3 (interferon regulatory factor 3)
- SMAD2 (SMAD family member 2)
